Relations of Homo sapiens ANKRD30BL in curated interaction databases, through Pathway Commons

ANKRD30BL interacts with TRIM25 (BioGRID) [PMID 29117863].